Organism: Macaca mulatta
Source: Gene Ontology annotations
Aspect: molecular function
Evidence codes: IBA biological aspect of ancestor; IEA electronic annotation

Genes annotated directly (3):
- SLC7A14 (solute carrier family 7 member 14): enables, IBA
- SLC7A3 (solute carrier family 7 member 3): enables, IBA
- SLC7A4 (solute carrier family 7 member 4): enables, IBA

Genes annotated directly: enables, IEA (10):
- SLC16A2 (solute carrier family 16 member 2)
- SLC22A4 (solute carrier family 22 member 4)
- SLC38A2 (solute carrier family 38 member 2)
- SLC38A9 (solute carrier family 38 member 9)
- SLC6A20 (solute carrier family 6 member 20)
- SLC6A6 (solute carrier family 6 member 6)
- SLC7A1 (solute carrier family 7 member 1)
- SLC7A13 (solute carrier family 7 member 13)
- SLC7A5 (solute carrier family 7 member 5)
- SLC7A8 (solute carrier family 7 member 8)

Further genes annotated to more specific terms (86):
SLC38A4 SLC38A6 SLC22A2 GRIN2C SLC1A7 SLC1A2 SLC43A1 SLC1A4 SLC32A1 CTNS SLC6A13 SLC38A7 SLC38A10 GRIK5 SLC6A15 SLC17A6 GRID1 GRIN2B SFXN1 SLC1A3 SLC6A5 GRIA1 GRIN3B GRIN1 SLC25A2
SLC66A1L SLC6A9 GRIK3 SLC38A11 SLC25A45 SLC7A7 SLC1A5 SLC6A11 SLC38A1 SLC6A18 GRIN3A SLC25A29 SLC7A9 GRIK2 TSPO2 SLC25A13 GRIN2D GRIA4 SLC6A14 MFSD12 SLC36A2 GRIK1 SLC17A8 SLC25A38 SLC17A7
SLC38A8 SLC7A6 SLC6A12 SLC36A4 SLC3A2 UCP2 SLC36A1 SLC43A2 SLC6A19 SLC66A1 GRIN2A SLC36A3 SLC7A2 SLC7A10 SLC25A26 GRIK4 SLC6A8 SLC6A1 GRID2 TMEM44 SLC25A12 GRIA3 SLC6A7 SLC25A15 GRIA2
SLC25A18 SLC1A6 SLC7A11 SFXN3 SLC15A4 SLC38A3 SLC3A1 SLC1A1 SLC25A22 SLC38A5 SLC47A1

GO term: amino acid transmembrane transporter activity
Enables the transfer of amino acids from one side of a membrane to the other. Amino acids are organic molecules that contain an amino group and a carboxyl group.
Identifier: GO:0015171
Synonyms: amino acid permease activity
Parent terms: is a transmembrane transporter activity
Child terms with annotated genes: glutamate-gated receptor activity (18); amino acid:monoatomic cation symporter activity (25); acidic amino acid transmembrane transporter activity (17); basic amino acid transmembrane transporter activity (18); neutral L-amino acid transmembrane transporter activity (42); L-amino acid transmembrane transporter activity (62); gamma-aminobutyric acid transmembrane transporter activity (7); D-amino acid transmembrane transporter activity (1); methionine transmembrane transporter activity (1); 5-aminolevulinic acid transmembrane transporter activity (1); amino acid:monoatomic cation antiporter activity (4); S-adenosyl-L-methionine:S-adenosyl-L-homocysteine antiporter activity (1)
